Organism: Pseudomonas aeruginosa PAO1
Source: Gene Ontology annotations
Aspect: biological process
Evidence codes: IBA biological aspect of ancestor

Genes annotated directly (1):
- rnhA (ribonuclease HI): involved in, IBA

GO term: DNA replication, removal of RNA primer
Removal of the Okazaki RNA primer from the lagging strand of replicating DNA, by a combination of the actions of DNA polymerase, DNA helicase and an endonuclease.
Identifier: GO:0043137
Synonyms: Okazaki initiator RNA removal
Parent terms: is a RNA catabolic process; part of DNA replication
